Organism: Macaca mulatta
Source: Gene Ontology annotations
Aspect: molecular function
Evidence codes: IBA biological aspect of ancestor; IEA electronic annotation

Genes annotated directly (1):
- WDR45B (WD repeat domain 45B): enables, IBA

Genes annotated directly: enables, IEA (21):
- ACAP2 (ArfGAP with coiled-coil, ankyrin repeat and PH domains 2)
- ATP13A2 (ATPase cation transporting 13A2)
- CLVS1 (clavesin 1)
- CLVS2 (clavesin 2)
- COMMD1 (copper metabolism domain containing 1)
- GBF1 (golgi brefeldin A resistant guanine nucleotide exchange factor 1)
- HIP1 (huntingtin interacting protein 1)
- HIP1R (huntingtin interacting protein 1 related)
- JPH2 (junctophilin 2)
- MAPKAP1 (MAPK associated protein 1)
- PHLDA3 (pleckstrin homology like domain family A member 3)
- PLA2G4E (phospholipase A2 group IVE)
- PLEK2 (pleckstrin 2)
- RAG2 (recombination activating 2)
- RS1 (retinoschisin 1)
- SH3PXD2B (SH3 and PX domains 2B)
- SNX14 (sorting nexin 14)
- STING1 (stimulator of interferon response cGAMP interactor 1)
- TPCN1 (two pore segment channel 1)
- TPCN2 (two pore segment channel 2)
- TTPAL (alpha tocopherol transfer protein like)

Genes annotated directly: enables, IBA; IEA (5):
PLEKHA4, PLEKHA5, SESTD1, WIPI1, WIPI2

GO term: phosphatidylinositol-3,5-bisphosphate binding
Binding to phosphatidylinositol-3,5-bisphosphate, a derivative of phosphatidylinositol in which the inositol ring is phosphorylated at the 3' and 5' positions.
Identifier: GO:0080025
Synonyms: PtdIns(3,5)P2 binding
Parent terms: is a phosphatidylinositol phosphate binding; is a phosphatidylinositol bisphosphate binding
